microRNA set: Stroke, Ischemic
Species: Homo sapiens
Database: miEAA, HMDD precursor

microRNAs (35):
- hsa-mir-107
- hsa-mir-196a-2
- hsa-mir-5187
- hsa-mir-4531
- hsa-mir-1203
- hsa-mir-130b
- hsa-mir-664a
- hsa-mir-199b
- hsa-mir-155
- hsa-mir-618
- hsa-let-7b
- hsa-mir-298
- hsa-mir-223
- hsa-mir-5584
- hsa-mir-149
- hsa-mir-410
- hsa-mir-144
- hsa-mir-126
- hsa-mir-4709
- hsa-mir-30a
- hsa-let-7e
- hsa-mir-21
- hsa-mir-495
- hsa-mir-34a
- hsa-mir-150
- hsa-mir-499a
- hsa-mir-200b
- hsa-mir-146a
- hsa-mir-647
- hsa-mir-130a
- hsa-mir-4742
- hsa-mir-4765
- hsa-mir-4756
- hsa-mir-122
- hsa-mir-210
